GO term: peptide modification
Species: Homo sapiens
Database: Gene Ontology annotations
Description: The covalent alteration of one or more amino acid residues within a peptide, resulting in a change in the properties of that peptide.
Identifier: GO:0031179
Parent terms: is a peptide metabolic process
Child terms with annotated genes: peptide amidation (2)
Aspect: biological process
Evidence codes: IBA biological aspect of ancestor; IEA electronic annotation

Genes annotated directly (6):
- GGT1 (gamma-glutamyltransferase 1): involved in, IBA
- GGT2P (gamma-glutamyltransferase 2, pseudogene): involved in, IBA
- GGT3P (gamma-glutamyltransferase 3 pseudogene): involved in, IBA
- LANCL1 (LanC like glutathione S-transferase 1): involved in, IEA
- LANCL2 (LanC like glutathione S-transferase 2): involved in, IEA
- LANCL3 (LanC like family member 3): involved in, IEA

Further genes annotated to more specific terms (2):
PGLYRP2, PAM
